GO term: condensed nuclear chromosome
Species: Homo sapiens
Database: Gene Ontology annotations
Description: A highly compacted molecule of DNA and associated proteins resulting in a cytologically distinct nuclear chromosome.
Identifier: GO:0000794
Parent terms: is a nuclear chromosome; is a condensed chromosome
Child terms with annotated genes: chiasma (1); recombination nodule (6); checkpoint clamp complex (5); synaptonemal structure (40)
Aspect: cellular component
Evidence codes: IBA biological aspect of ancestor; IDA direct assay; IEA electronic annotation; ISS sequence or structural similarity; NAS non-traceable author statement; TAS traceable author statement

Genes annotated directly (31):
- SYCE3 (synaptonemal complex central element protein 3): located in, NAS PMID:27142324
- RGS12 (regulator of G protein signaling 12): located in, TAS PMID:10869340
- RAD51 (RAD51 recombinase): is active in, IBA | located in, ISS; IEA
- CHEK1 (checkpoint kinase 1): located in, IDA PMID:9382850
- SYCE2 (synaptonemal complex central element protein 2): located in, NAS PMID:27142324
- CHMP1A (charged multivesicular body protein 1A): located in, IDA PMID:11559747
- RRS1 (regulator of ribosome synthesis 1): located in, IDA PMID:19465021
- IHO1 (interactor of HORMAD1 1): is active in, IBA | located in, NAS PMID:27723721; ISS; IEA
- SUV39H1 (SUV39H1 histone lysine methyltransferase): located in, TAS PMID:10202156
- SYCP1 (synaptonemal complex protein 1): located in, NAS PMID:27142324; IEA
- TEX12 (testis expressed 12): located in, NAS PMID:27142324
- SHOC1 (shortage in chiasmata 1): is active in, IBA | located in, IEA; ISS
- PSMC3IP (PSMC3 interacting protein): is active in, IBA
- DMC1 (DNA meiotic recombinase 1): is active in, IBA | located in, TAS PMID:8602360; IEA
- LRPPRC (leucine rich pentatricopeptide repeat containing): located in, IDA PMID:12762840
- SMC1A (structural maintenance of chromosomes 1A): located in, TAS PMID:7757074
- P3H4 (prolyl 3-hydroxylase family member 4 (inactive)): located in, TAS PMID:8862517
- BRCA1 (BRCA1 DNA repair associated): is active in, IBA | located in, IEA
- SYCP3 (synaptonemal complex protein 3): located in, NAS PMID:27142324
- SYCP2 (synaptonemal complex protein 2): located in, NAS PMID:27142324
- MEI4 (meiotic double-stranded break formation protein 4): located in, NAS PMID:27723721
- TUBG1 (tubulin gamma 1): located in, ISS; IEA
- RAD50 (RAD50 double strand break repair protein): is active in, IBA
- NOL6 (nucleolar protein 6): located in, IEA; ISS PMID:11895476
- REC114 (REC114 meiotic recombination protein): located in, NAS PMID:27723721
- TTN (titin): located in, IDA PMID:9548712
- RCC1 (regulator of chromosome condensation 1): located in, IDA PMID:15014043
- BRD4 (bromodomain containing 4): located in, IDA PMID:10938129
- KIFAP3 (kinesin associated protein 3): located in, IDA PMID:16298999
- NIFK (nucleolar protein interacting with the FHA domain of MKI67): located in, IDA PMID:11342549
- SYCE1 (synaptonemal complex central element protein 1): located in, NAS PMID:27142324

Genes annotated directly: located in, IEA (24):
- TEX11 (testis expressed 11)
- SUN2 (Sad1 and UNC84 domain containing 2)
- H3-4 (H3.4 histone, cluster member)
- H2AX (H2A.X variant histone)
- CCNB1IP1 (cyclin B1 interacting protein 1)
- RAD21 (RAD21 cohesin complex component)
- RPA1 (replication protein A1)
- MLH1 (mutL homolog 1)
- ADD3 (adducin 3)
- REC8 (REC8 meiotic cohesin complex component)
- AGO3 (argonaute RISC catalytic component 3)
- SMC2 (structural maintenance of chromosomes 2)
- DNMT3L (DNA methyltransferase 3 like)
- NCAPH (non-SMC condensin I complex subunit H)
- NCAPG (non-SMC condensin I complex subunit G)
- MSH4 (mutS homolog 4)
- CDX2 (caudal type homeobox 2)
- SMC4 (structural maintenance of chromosomes 4)
- NEK2 (NIMA related kinase 2)
- NCAPG2 (non-SMC condensin II complex subunit G2)
- HORMAD1 (HORMA domain containing 1)
- TOPBP1 (DNA topoisomerase II binding protein 1)
- RSPH1 (radial spoke head component 1)
- SMC1B (structural maintenance of chromosomes 1B)

Complexes and other annotated entities (2):
- IHO1 (interactor of HORMAD1 1): is active in, IBA | located in, NAS PMID:27723721; ISS; IEA
- Synaptonemal complex: located in, NAS PMID:27142324

Further genes annotated to more specific terms (27):
- M1AP (meiosis 1 associated protein)
- C1orf146 (chromosome 1 open reading frame 146)
- HUS1 (HUS1 checkpoint clamp component)
- SMC3 (structural maintenance of chromosomes 3)
- HUS1B (HUS1 checkpoint clamp component B)
- FAM9A (family with sequence similarity 9 member A)
- RAD9A (RAD9 checkpoint clamp component A)
- UBE2I (ubiquitin conjugating enzyme E2 I)
- FAM9C (family with sequence similarity 9 member C)
- FKBP6 (FKBP prolyl isomerase family member 6 (inactive))
- STAG3 (STAG3 cohesin complex component)
- SYN1 (synapsin I)
- HORMAD2 (HORMA domain containing 2)
- KASH5 (KASH domain containing 5)
- PLK1 (polo like kinase 1)
- C14orf39 (chromosome 14 open reading frame 39)
- RAD1 (RAD1 checkpoint DNA exonuclease)
- SYCP2L (synaptonemal complex protein 2 like)
- BLM (BLM RecQ like helicase)
- BRCA2 (BRCA2 DNA repair associated)
- SYCE1L (synaptonemal complex central element protein 1 like)
- HSPA2 (heat shock protein family A (Hsp70) member 2)
- WAPL (WAPL cohesin release factor)
- FAM9B (family with sequence similarity 9 member B)
- RNF212B (ring finger protein 212B)
- RNF212 (ring finger protein 212)
- RAD9B (RAD9 checkpoint clamp component B)
